Organism: Bos taurus
Source: Gene Ontology annotations
Aspect: cellular component
Evidence codes: IEA electronic annotation

Genes annotated directly (1):
- DAPK1 (death associated protein kinase 1): part of, IEA

GO term: DAPK1-calmodulin complex
A serine/threonine protein kinase complex involved in cell survival, apoptosis and autophagic cell death pathways. DAPK1 is activated by the dephosphorylation of a n-terminal serine and calcium-calmodulin binding.
Identifier: GO:1990722
Synonyms: death-associated protein kinase 1 - calmodulin complex
Parent terms: is a serine/threonine protein kinase complex
